Organism: Bos taurus
Source: Gene Ontology annotations
Aspect: biological process
Evidence codes: IBA biological aspect of ancestor; IEA electronic annotation; ISS sequence or structural similarity

Genes annotated directly (3):
- MTURN (maturin, neural progenitor differentiation regulator homolog): involved in, ISS; IBA
- RAB7B (RAB7B, member RAS oncogene family): involved in, ISS
- SCIN (scinderin): involved in, IEA; ISS

Genes annotated directly: involved in, IEA (6):
- HMGB2 (high mobility group box 2)
- KDM1A (lysine demethylase 1A)
- PITHD1 (PITH domain containing 1)
- RCOR1 (REST corepressor 1)
- TESC (tescalcin)
- THPO (thrombopoietin)

GO term: positive regulation of megakaryocyte differentiation
Any process that activates or increases the frequency, rate or extent of megakaryocyte differentiation.
Identifier: GO:0045654
Synonyms: up regulation of megakaryocyte differentiation; up-regulation of megakaryocyte differentiation; upregulation of megakaryocyte differentiation
Parent terms: is a positive regulation of myeloid cell differentiation; is a regulation of megakaryocyte differentiation
Regulates: positively regulates megakaryocyte differentiation
